Organism: Mus musculus
Source: miEAA, miRTarBase mature

microRNAs (1):
- mmu-miR-99b-5p

microRNA set: Mfge8
